Transcription factor: ST18 (ST18 C2H2C-type zinc finger transcription factor)
Species: Homo sapiens
Database: ChEA3 tissue library, colon
Content: genes co-expressed with the factor in samples of this tissue

Co-expressed genes (300):
REL, CCL22, RP11-153M7.3, DCDC1, HLA-DQA1, IDO2, C4orf36, GSG1, TAF9BP1, OR4A14P, CDKL5, PHACTR1, OR7E94P, TTLL9, ZNF415P1, RP13-228J13.8, FLT3, TVP23A, RPL32P1, HERC2P5, SLCO1A2, RASGEF1B, HERC2P8, LPAL2, SRRM4,
XKR9, SRGAP3, HLA-DQB2, SLC24A4, SPC25, CLNK, C10orf71, CCT6B, GNRHR2, LY9, AF111168.1, KLHL33, MRPL37P1, LRRC18, ZNF366, SLC9A4, NR4A3, TLCD3B, QRSL1P3, CYSLTR1, FCER1A, TET2, MGAT4C, SCN4B, KCTD9P1,
ZNF331, TSSC2, GPR183, AC008565.1, ARHGAP22, SCD5, PLSCR2, TENM4, SYT2, OR52J1P, GRK3, GRID2, RP11-404F10.6, CD207, CNGA4, OR2T2, DRAXIN, GABRB2, CIITA, EYS, L2HGDH, GOLGA2P11, HTN3, RP11-571F15.2, LHFPL5,
B3GAT1, FAM180B, HLA-DPA2, SEZ6L, PCDHA4, CD1E, C10orf53, ATP9B, CLEC4F, ATCAY, PHACTR2P1, GRIA1, ICOSLG, RP11-404O13.4, WDPCP, BEST1, PDLIM1P4, RP11-254B13.4, ARK2C, GPX6, MPEG1, ORC4, ZSCAN30, RP11-12A20.7, REV3L,
RP11-583F2.1, GPR157, SCIMP, OR11A1, SFT2D2, ERC2, RGMA, CYSLTR2, ATXN3, KYNU, ADGRE4P, AC018717.2, INPP5F, KCNE1, RP5-1000K24.2, GLRA3, MTND3P1, ZKSCAN3, OR4F13P, OR5M5P, SCN3B, SPP2, CTC-281F24.3, C17orf107, SERPINB9,
LDHAL6CP, ANKLE1, MAB21L3, DISC1, SLC4A8, ZNF493, CFAP92, NPFFR1, TTYH2, OR9Q2, ZNF445, OLA1P3, RD3, MOSPD2, WFDC11, TCAF2, CD80, RP11-484L7.2, NR4A2, OR10J2P, NANOGP4, GREB1, TARDBPP1, HTN1, CACNG8,
CYP4F8, MUC15, CFLAR, LLNLF-187D8.1, GPR82, AC017081.1, AC017081.3, MTND4P14, EBLN2, TOGARAM2, SOX11, TMEM116, ZNF788P, CA14, HYPK, ZC3H11D, ZNF843, ARL10, TCTN1, ANKRD20A19P, ADGRD2, ERBB4, SRGAP2C, NPAP1, METTL22,
ZNF677, FGF13, RP11-169L17.3, XCR1, ACBD7, ORC6, SLC36A2, AC073333.1, CFAP97D1, CD83, CSF2RA, ST8SIA3, ZFP42, ANGPT4, FAM153CP, OR7E129P, TRBVB, AKAP6, WHAMMP3, CCL16, ATP6V0A2, RPGRIP1, SFTPB, KIR3DX1, CCDC122,
ASTN1, PCSK2, SVOP, AC111200.2, FAM241A, EFCAB12, NANOG, OR8B2, FAM47E, SLC7A14, KIAA1958, C2CD3, NOS1, PCDHB16, FRMPD3, FAM227A, CPAMD8, ZDHHC15, ZNF667, SLC36A3, GUSBP5, RP11-307A17.2, CASP14, RND2, FAM186A,
KIF6, TMEM196, BEND2, RP1L1, PARP15, MTRNR2L11, KLF3P1, PAK3, SHC4, GOLGA6L22, SLC1A2, DCC, C12orf76, RP11-744K17.8, CELA2B, AC008810.1, AL135745.1, MYO18B, TGM5, SLC1A6, RP11-77H9.1, ZNF382, SPMIP2, TTC7B, INTU,
EFCAB6, ZDHHC22, DRC8, CCDC144A, RP11-58E21.1, ZBTB8B, ZNF891, NONOP2, OR5B17, ARL17A, ZYG11A, TERB1, ZNF774, FAM181B, ASTN2, NEK5, SYNPO2L, MYCBPAP, TCF23, GYG2P1, TMEM213, CHRNB4, TMEM212, CNR2, GALNT16,
ZNF826P, CACNA1A, SEC14L6, CYB5R5, CYP2F1, UTS2B, DMC1, OR51P1P, RBM22P2, NHLH2, PKD1L2, SLFN12L, ASB3, CCDC144BP, MIR9-1HG, PSMD8P1, B3GALNT2P1, ST8SIA2, PLEKHD1, KIAA2012, CLN8, MCF2L2, RP5-1063M23.3, CCDC30, TMEM78
